U12-type spliceosomal complex (GO:0005689)
Mus musculus, miEAA, GO Annotations indirect mature

microRNAs (31):
mmu-miR-3064-5p, mmu-miR-190a-5p, mmu-miR-466l-3p, mmu-miR-713, mmu-miR-3089-5p, mmu-miR-136-5p, mmu-miR-466d-3p, mmu-miR-149-5p, mmu-miR-1b-5p, mmu-miR-1195, mmu-miR-466a-3p, mmu-miR-297b-3p, mmu-miR-1198-5p, mmu-miR-5113, mmu-miR-465c-5p, mmu-miR-467g, mmu-miR-465a-5p, mmu-miR-3085-3p, mmu-miR-129-5p, mmu-miR-466c-3p, mmu-miR-323-5p, mmu-miR-466n-3p, mmu-miR-466b-3p, mmu-miR-466e-3p, mmu-miR-465b-5p,
mmu-miR-3087-3p, mmu-miR-1896, mmu-miR-466p-3p, mmu-miR-3470b, mmu-miR-350-3p, mmu-miR-181a-5p
